Organism: Homo sapiens
Source: Harmonizome dataset Klijn et al., Nat. Biotechnol., 2015 Cell Line Gene Expression Profiles
Set type: cell line
Association: gene-cell line associations by differential expression of gene across cell lines
Measurement: gene expression by RNA-seq

High expression (526):
RACK1, DAPK1, CAST, DUSP14, TRIM7, GALR2, FAM111A, ARK2N, TRIM41, MROH6, PPP1R14B, USP25, RASSF7, ZDHHC13, SNORD96A, LOC100128130, EPS8L2, CNOT6, ANKRD65, ADAM8, MAPK9, BTG3, CLTRN, UNC13D, SRP68,
OSBPL3, PDE4B, F3, NAT1, PRRG4, ANXA2, DDX52, LOC100507546, CTSV, TEN1, SNX24, STK3, PERM1, ITPRID2, CCDC9B, MFAP3L, CLIP4, CPTP, SYNRG, PPP2R3A, VWA1, NEDD4L, PDGFB, E2F8, CDK11A,
ITGB4, VPS4B, REEP3, UBE2J2, HRAS, NR2F2, DNAJC9, N4BP1, LSR, LOC100507424, PTPMT1, RIC8A, KIF20B, LATS2, ANXA2P2, PLAAT3, MGAT1, PLEKHA7, ZWINT, MTMR1, PLEKHN1, NPLOC4, AKTIP, CLTB, POU5F1,
SAP30BP, RAD51AP1, TEN1-CDK3, ANLN, CAPN1, CD274, GTF2F2, SOX9, C1orf74, NUAK2, RPS6KA4, C1orf116, LINC00673, HMGN2P46, HSBP1L1, SPOCK2, COXFA4L3, CKAP2L, TSSC4, CGN, TADA2A, GTF2H1, ATAD3C, ANXA11, KCTD2,
RALA, TRNAU1AP, CDK11B, FOXM1, AGRN, CCNL2, CHRNA10, ALS2CL, CENPA, INTS11, KNSTRN, SRP19, MRPL20, LINC02901, ACTR1B, H3-3B, ZACN, NUP85, MYH16, OSR2, PTPN12, MRPL38, DTX2, NUDT15, EIF3F,
C22orf23, JMJD7, RAB42, UBALD2, TRPV4, PUSL1, EZR, MRPL33, UEVLD, BTBD10, LRRC61, ZNF33B, GRAMD2B, LLGL2, RASIP1, CXADR, EVPL, MRPL58, TGFA, STPG1, KIF18A, TLE1, TRIM52, SCD5, MICALL1,
MELTF-AS1, PROM2, DLG1, UBASH3B, STARD13, AURKAIP1, RNF207, GSDMD, MOB2, FBXW5, FXYD5, FBLN1, SPAG1, DTYMK, MRPS7, C6orf132, MELTF, UROS, MIRLET7D, H2AX, MIEF2, ATL2, TRIM47, CAV2, RBM44,
ARHGAP23, LAD1, CAMK2B, UBE2D4, DTX2P1-UPK3BP1-PMS2P11, LOC148413, RNPEPL1, LAMA3, APOL1, SRI, CYTH3, ZNF431, TMOD3, LOC100132215, SNORA61, GGA3, LRCH4, PDE8A, PKP3, TNFRSF21, REXO2, LAMC2, ST14, AVPI1, ITGB8,
PACSIN3, ZNF707, OTUB1, CDC42EP2, URGCP, CFLAR-AS1, CADM4, FJX1, RIPOR3, B3GALT4, NID2, SNHG12, GFUS, TJP1, DVL1, CLCF1, SRFBP1, BECN1, BID, KDM2A, SSU72, UPK2, AMOTL2, ZFP62, LAMB3,
ASAP2, FLII, CTDSPL, NT5C, RDX, CXCL16, DNLZ, TRMO, THBS1, PLSCR1, PSTPIP2, LOC100130746, CEP55, PPP1R13L, EHBP1, SNORD14A, TRIM8, SYTL4, SOCS6, ZW10, TIRAP, TBC1D2, RGS10, SDF4, MAOA,
UBXN1, EXOC7, TJP2, HOXA-AS3, LIMCH1, PSMC3, ILRUN, CDC42BPG, COMMD10, RASA1, LIN7C, GBP3, CUEDC1, NCEH1, CNTD1, FTSJ1, STIM1, EPB41L2, LOC100131262, SH2D3A, DEPP1, LHX4, LOC728975, RRM2, LOC100506504,
ACTR3C, BAD, TAF10, RND3, C3, ZNF488, JPT2, MRPL23, ARFGAP2, IGDCC4, EXPH5, CLDN4, ADAM32, SNORA3B, SP2, ARPC5L, PMS2P9, CHMP3, EEF1D, SFN, LOC100506562, MSRA, RASAL2, S100A10, PTGES2,
CFLAR, CNKSR1, SNX19, TRA2A, FAM111B, ARHGAP18, ICMT, B3GALT6, OTUD4, ZNF853, SERPINB8, ADAM10, ELFN2, ZC3H12C, POLR2J4, PEX10, SUCO, ARTN, GET4, ST3GAL1, ARMC7, RYK, OLFML2A, CAPS, DDX60L,
MB21D2, ACP7, SMURF2, ADAP1, ADAM9, ARHGAP27, TRAF2, NEK2, TOP6BL, MYO1E, MED15, IQCE, DRAP1, SPIN4, ANXA3, JMJD7-PLA2G4B, CALM2, DNAJB12, BLZF1, BIRC3, PPIA, RNF103-CHMP3, IRAK1, CTNNAL1, KIFBP,
RAP2B, C1orf159, TPRA1, NPEPPS, S100A11, NBPF14, TMEM40, ADCY7, DENND3, LOC283588, VANGL1, SYTL1, APOL2, GOPC, MRPL49, CA13, FAAP100, BAIAP2, MYO5B, H3-5, RHBDL2, UQCC3, CDC37L1, CLMB, SDHAF2,
MINDY2, HYI, ATAD3A, PLGRKT, CAV1, RTKN2, ZDHHC20, MTLN, KRT7, MSANTD3, SLC66A2, WTIP, AUNIP, ADK, DYRK4, UBTD1, WWC1, PMEPA1, MKI67, INF2, CHRNB1, TMEM41A, DRC1, PHKB, GIPC1,
IFIT2, PHLDA3, CIMIP2A, TYW5, LTO1, GOLGA2P7, SLC7A1, ERCC3, NAP1L4, GLIS3, RHNO1, RAB41, HDAC9, LRRC8A, C1orf174, TMEM62, EIF1AD, ZMYND15, ADCK5, STPG4, SKA2, BCL2L15, TMCC3, SNORD99, MACROD2,
NFE2L3, ZNF165, FBXO3, CHID1, NFKBIE, DYSF, CCDC82, TEAD1, CLDN1, MPRIP, SPON1, TNIP1, FKRP, PUM3, BIRC2, CDK3, BUD13, AFAP1L2, DAP, PRC1-AS1, LDHAL6A, UBE2Z, DUSP10, ZNF185, TMEM191A,
TARS1, CD2AP, MALT1, AMOT, TP73, ZNF195, GSAP, TUBB4B, SMYD2, GPN1, HSPA13, GRHL1, NIPAL1, SHARPIN, CWF19L2, ERAP1, FLJ23867, MIR1304, GRB2, PI4K2A, MIR4435-2HG, RARRES1, IFITM10, TCF19, RRM1,
SLC39A11, INCENP, RDH14, BBLN, RER1, CHKA, MIR4687, DYNLL2, SCART1, CTNNBIP1, ARHGEF1, GPRC5A, DHX15, BRD7, KIF23, CABP7, AGAP11, BCL9L, SPTLC1, C10orf55, SKA3, BTNL9, GUK1, NMT1, PORCN,
YOD1, ARAP2, SFR1, ARHGAP27P1, RASGRF1, SIPA1L3, EHD1, ANKRD13D, TXK, LRRC57, FHIP1A, CHST3, IGFBP3, OSER1-DT, SLC22A20P, STARD4, LRRFIP1, TXNDC9, RAB1B, TAB3, SBDSP1, SAC3D1, RCCD1, ARHGAP11A, BORA,
SMS

Low expression (730):
ITPR2, CLEC16A, LINC01144, ENTPD5, GTF2H2C, STMP1, VIPAS39, FABP3, NSUN6, LOC100506634, ZNF14, LARS1, LAGE3P1, SSBP3, SH3BGR, MASTL, SCIMP, URB1-DT, GSTA4, ARMC2, C20orf96, RNF138P1, ACBD5, BBOF1, HSPA9,
HSD17B6, ANKRD53, USP30, LOC100507395, LINC00652, TLCD3B, PCYOX1L, NF2, SMIM8, YME1L1, PIP4K2A, TRAPPC11, OCEL1, TLK2, PPHLN1, MAP3K12, TSPAN18, DRC9, MTPAP, KDM7A-DT, RNF122, GSR, ZNF485, SYP, THBS4,
DHFR2, CDIPTOSP, VTN, TMEM131L, UBE2O, EXOC3-AS1, ZNF25, MXD4, SAMD15, CCDC159, CUL2, FBXL22, STAC3, SWT1, MARF1, ANKRD26, TASOR2, HSF2, WAC, PDE6G, PDSS1, UBXN8, ULK4, TTI2, FOXN3,
ATP6V1B2, UFSP2, ATP5F1B, TMEM70, MYOM1, CCDC102B, GTF2E2, STAM, MAN1A1, GRIN3A, HSDL1, LEPROTL1, ASMTL, TOMM70, BOC, DROSHA, KIN, C19orf38, JPH4, NDUFA5, XPO7, SNX27, TEX19, LINC00999, DAD1,
LCA5L, PDE6B, LNP1, THNSL1, COXFA4, LOC554206, CSF1R, DACT3, CCNY, ZNF248, MINDY3, PRPF18, SEC61A2, FBH1, PLCB1, CHMP7, LOC256880, MC1R, CNOT4, CDNF, ETFBKMT, SLC27A5, TOP2B, ASPSCR1, SCARB1,
NPRL3, ZNF333, LINC01530, FAM114A2, SNORD4B, CDC123, LOC100507462, WRN, SAXO2, LOC284600, C1QL3, MIR4800, FBXL9P, CD27, TBC1D32, SLC6A16, DCTN4, MAST3, GCGR, DYNC2I1, TMEM209, DCUN1D4, LRGUK, MPPE1, TMEM8B,
CCDC40, GDI2, GTSE1-DT, TMEM242, RBM27, TMT1A, CCDC87, MLLT10, CD99L2, DISP1, ZNF726, INTS9, OXLD1, JMJD6, NLK, FAM53C, ZBTB32, MANEA, DECR2, ELP3, DNAJC16, EPC1, MRPS28, MT-CO1, CCDC28B,
ACOX2, IFT172, PPP5D1P, ZNF324B, MAP1LC3B, ETFRF1, HSD17B14, MARCKSL1, FLYWCH1, UPF2, KLRG1, ZNRF1, ZNF397, ZNF37A, SHQ1, CDK5, BBS2, LOH12CR2, ZNF880, CKLF, PHYH, SLC51A, DNAH2, DNAL1, ATF7,
PKDREJ, NPRL2, MRPL34, SEPTIN1, FBXL4, CFAP44, SNX29, ARID2, FMC1, PCMTD2, ALKBH7, XPC, ARL6, YWHAEP1, CREM, SNORA59A, ALDH6A1, ZNF764, WDR25, ZFP90, ZNF93, CAMK2A, ZNF497, LOC100128416, CKLF-CMTM1,
PYCR1, RPL23AP82, LDHD, ZNF561-AS1, RFX7, ZNF813, FBXO30, HARS2, TAF3, SLC25A35, ATP6V1E2, CFAP97, C2orf76, ARL5B, LARS2, PITRM1, KIF5B, SPEN-AS1, ZNF84, SLC12A5, PDPR, CEP41, TPI1P2, BSG, LOC100289092,
PROCA1, WDR37, LOC100130357, METTL22, MAK16, PDCD4-AS1, ANGPTL4, INTS10, FAM229B, CNNM3-DT, RAB18, ZNF132, PPP3CC, PITRM1-AS1, MFAP2, CHD4, FLJ42351, RAB11FIP3, COPG2, B9D1, AP3B1, DNAJC28, MSRB2, PTCD2, ABHD6,
ANKRD13B, VKORC1, SH2D2A, GPR162, CD27-AS1, HIC1, MAP1LC3B2, FCHO1, SDHB, TSGA13, TMEM161A, STK11, TIGD6, MBIP, AHSA1, INHBE, EPS15L1, C20orf144, LOC100287329, GNAT2, DOCK11, ARL9, ZFYVE1, CASS4, LDB3,
ASIP, CFDP1, TTC28, BLTP3B, LTBP4, ATP2B4, IFT56, COMMD3-BMI1, SARAF, GRIK5, BPNT2, NPIPA3, POLR3D, XXYLT1, RDM1, TOM1, LOC652276, LOC100270804, ITGA7, CHEK2, ELMOD2, FAXDC2, FBXO33, TOP1P1, FOXD2-AS1,
SNORA60, VPS33A, ZNF529, VPS16, PEX5, ERF, FHIT, SSR1, ZNF70, C12orf57, ATP13A1, CCDC25, SSPOP, HNRNPM, RPP40, LOC100130950, CPLANE2, NCKAP1L, PCDHB13, NKD1, ATP5F1C, PPFIA3, LOC100652999, DNAJC12, MON2,
COMMD3, SNORD59B, IFT81, ESYT1, ZBTB11, VSIG10L, GMFG, CCDC171, TSNAXIP1, YTHDF2, FGGY, SLC60A2, ATP23, ANKRD16, APOO, TNRC6B, PCBP2, LOC100507053, PARN, CKMT2, DNAJC1, RSU1, LOC100508329, ZNF691, MIR1226,
ATP2B1-AS1, SNURF, HSD11B1L, EXOC4, HEY1, CPQ, DHRS4L2, GEMIN2P2, DPCD, CRIPAK, ALMS1P1, EPCIP-AS1, HSPA14, CATSPER2, NCOA2, CBX2, FBXO38, CCAR2, NAA25, ZNF18, A1BG, SHPRH, TERF1, LYRM7, RPTOR,
BMI1, DUSP22, POLR3GL, DCTN6, ZNF250, STPG3, GNB4, STK38L, DNAI7, SNRPN, KLHL8, EBLN3P, MGC27345, PTPN7, TMEM131, ZNF33A, LMBRD1, TBC1D16, APEX1, ADA, LOC646214, ACADM, INTS13, LOC338667, BSN,
SOX12, HSPB6, ASIC3, LINC01003, CKMT2-AS1, GXYLT1, ZBTB24, AMHR2, SULT1A3, ASAP3, ZNF646, IDI2, NOMO3, H4C16, QTGAL, ZNF428, GNPDA1, ADCK1, EIF3IP1, DUSP19, SPARC, ZNF438, SRP54, CFAP157, FBN1,
INCA1, SEPHS2, RBM17, CEP68, KIRREL2, LOC100288846, KIF9, LOC93622, LOC100127974, ILF3-DT, CEP19, SCARNA17, GTF2H2C_2, PPP2CB, VPS13D, ZNF322, NUDT5, POLRMT, EIF1B, TBC1D5, PDP2, CMTM1, TIGD1, LONP1, CAMKK2,
GREB1, ABHD14B, AVIL, PLBD2, FAM120B, A1BG-AS1, KMT2C, GTF2H2, ZNF768, RANGRF, MSH4, SMARCD3, MSRB1, LOC100653247, NARF, MYL6B, LOC100507437, CRNKL1, LOC257396, IGIP, ZEB1-AS1, RITA1, PHF12, SERPINI1, SMG1P2,
PCSK4, LOC100507501, GPC2, TSC22D1-AS1, SETMAR, TMED10, SLC38A7, CPLX1, SUV39H2, CEP162, METTL2A, CABIN1, PDIA5, SLC7A5P1, PNPLA7, ZNF506, HMBOX1, YAF2, AKR1B1, ZNF627, RNF14, PHETA2, LOC100287944, CSNK2A3, REEP6,
EIF4A3, RAB3D, KTN1-AS1, LRRC17, ASF1A, ACTR6, ATG2B, E2F3, DCTN2, CLN3, ZNF343, CEP97, ENTPD7, FOXRED2, MYG1, LINC01089, SLC25A11, PIK3R1, PHACTR1, ECT2L, ZBTB48, LIPE, WDR88, TLN1, PPIL6,
FKBP7, DNAJC18, TKTL1, ZBTB20, XPOT, MIR616, FAM186B, KIF3A, ZNF436, NLGN3, PREPL, TMEM67, DIXDC1, NSUN3, TAMALIN, NUDCD2, PFKFB3, MYO1F, SRRM5, BRAP, GNS, TMEM205, SNAI1, LOC100507412, ERGIC3,
IPO8, MATR3, SEC31A, GSTM2, SEPHS1, GFM2, ANGEL1, KIF9-AS1, CDKL3, CD320, NDUFAB1, NDUFA6-DT, LOC100507557, TTC39B, MLF2, AKR7A2, PPP2R2A, LIG3, LOC100335030, NOAZFP, SIRT4, RNF41, EID2B, DGAT2, TMC3,
DHRS4L1, BORCS5, LINC00938, APOBEC2, NUDT9, SHISA5, ZNF555, ACRBP, TOB2, GFOD2, RPP38, ST3GAL2, UNC5CL, PRIMPOL, ATP6V1G2, FRG1, NDUFB10, RAB11B-AS1, ORC5, MIB1, SKP1P2, NPIPA1, HIBCH, IL12RB2, GET1,
HILPDA, FLCN, CD37, IFT43, BCOR, LOC100507071, TFPI, ARHGAP9, NAA30, SENP1, ATP6AP1L, DNM1L, ANKHD1-EIF4EBP3, GEMIN5, AGK, TMED8, PDK3, KRABD5, RUMY1, SLX4IP, CAMK1D, PLPP1, SMAD5-AS1, CTXN1, ZNF791,
FMNL2, MKLN1, SMG1P5, KCND1, ZNF624, ERICH6, SLC2A13, CNPY4, LOC100506127, TMCO6, UBN2, LINC00235, ERCC4, FLJ21408, ZBED8, FICD, THTPA, PAG1, WASHC5, ZNF616, RAP1B, USP36, EFCAB12, ZCRB1, SLC13A3,
IMPA1, CSNK2A1, KSR1, ANKHD1, PLPPR2, NDUFA13, RAPGEF6, ZC3HC1, SMIM45, LARP4B, GSPT2, SPICE1, FRY, FABP5, ATP2B1, BLOC1S1, SF3B3, PAAF1, DUSP2, C6orf120, FBXO31, IQCN, KCNH4, ETNK1, ZNF614,
CLDND2, DDX24, PAN2, ZNF10, LRP1, PRRT3, LOC100507250, GID4, KLHL27, IRAK4, TMEM151B, CTBP1-DT, PHF23, TMEM88, SND1, RNASEH1-DT, TTC5, PUS7L, CNOT8, MLEC, TTC28-AS1, RWDD4, LOC407835, GLI1, NDUFB2,
HCLS1, PA2G4P4, MRPL42, DEPDC4, HIPK2

Set: CAR-1
Human rectal carcinoma cell line. (BRENDA Tissue and Enzyme Source Ontology, BTO_0003131)
